Organism: Rattus norvegicus
Source: Gene Ontology annotations
Aspect: molecular function
Further genes annotated only to more specific terms: 1192
Evidence codes: IBA biological aspect of ancestor; IEA electronic annotation; ISO sequence orthology; ISS sequence or structural similarity

Genes annotated directly (7):
- Aplp2 (amyloid beta precursor like protein 2): enables, IEA
- App (amyloid beta precursor protein): enables, IEA
- Ca9 (carbonic anhydrase 9): enables, IEA; ISO
- Incenp (inner centromere protein): enables, IBA; ISO
- Itgb6 (integrin subunit beta 6): enables, IEA; ISO
- Nek7 (NIMA-related kinase 7): enables, ISS; ISO
- Prnp (prion protein): enables, IEA; ISO

Genes annotated directly: enables, ISO (21):
- Ptn (pleiotrophin)
- Caprin1 (cell cycle associated protein 1)
- Met (MET proto-oncogene, receptor tyrosine kinase)
- Cacna1s (calcium voltage-gated channel subunit alpha1 S)
- Htra1 (HtrA serine peptidase 1)
- Aurka (aurora kinase A)
- Plcb3 (phospholipase C beta 3)
- Apoc2 (apolipoprotein C2)
- Bag6 (BAG cochaperone 6)
- Hmga1 (high mobility group AT-hook 1)
- Cdkn1a (cyclin-dependent kinase inhibitor 1A)
- Ctnnb1 (catenin beta 1)
- Map3k9 (mitogen-activated protein kinase kinase kinase 9)
- Ptk2 (protein tyrosine kinase 2)
- Tp53 (tumor protein p53)
- Epha2 (Eph receptor A2)
- Pttg1 (PTTG1 regulator of sister chromatid separation, securin)
- Atp6ap1 (ATPase H+ transporting accessory protein 1)
- Ramac (RNA guanine-7 methyltransferase activating subunit)
- Akt2 (AKT serine/threonine kinase 2)
- Skp1 (S-phase kinase-associated protein 1)

GO term: molecular function activator activity
A molecular function regulator that activates or increases the activity of its target via non-covalent binding that does not result in covalent modification to the target.
Identifier: GO:0140677
Parent terms: is a molecular function regulator activity
Child terms with annotated genes: actin severing activator activity (1); ATPase activator activity (24); enzyme activator activity (611); signaling receptor activator activity (568); transcription regulator activator activity (13); transporter activator activity (31)
